# hsa-miR-548h-3p

Organism: Homo sapiens
Source: DIANA-TarBase v9

Targets supported by HITS-CLIP (34):
ANP32A, BTBD3, CEP192, CPSF6, EIF4G1, EPS15, FBXO7, HNRNPA3, KLHDC10, KMT2C, LDLR, MARCHF6, MED28, NALCN, NAP1L5, NDFIP2, NEGR1, NPTN, PCDH9, PEG3, PLEKHA3, PTPRM, RBBP5, RBM39, RIMKLB,
RPSA, SLC38A2, SMARCA5, SPIN1, ST3GAL6, TBL1XR1, TCEA1, TMEM135, TOP2B
